Set: G Protein-Coupled Chemoattractant Receptor Activity (GO:0001637)
Species: Homo sapiens
Database: Enrichr library GO Molecular Function 2026
Set type: genes annotated to a Gene Ontology molecular function
Resource: http://www.geneontology.org/

Genes (19):
- ACKR2 (atypical chemokine receptor 2)
- CCR9 (C-C motif chemokine receptor 9)
- CXCR1 (C-X-C motif chemokine receptor 1)
- CCR3 (C-C motif chemokine receptor 3)
- CXCR3 (C-X-C motif chemokine receptor 3)
- CCR2 (C-C motif chemokine receptor 2)
- CCR1 (C-C motif chemokine receptor 1)
- CCRL2 (C-C motif chemokine receptor like 2)
- CMKLR1 (chemerin chemokine-like receptor 1)
- GPR17 (G protein-coupled receptor 17)
- CCR4 (C-C motif chemokine receptor 4)
- ACKR4 (atypical chemokine receptor 4)
- CX3CR1 (C-X3-C motif chemokine receptor 1)
- CCR8 (C-C motif chemokine receptor 8)
- CCR6 (C-C motif chemokine receptor 6)
- GPR35 (G protein-coupled receptor 35)
- ACKR1 (atypical chemokine receptor 1 (Duffy blood group))
- XCR1 (X-C motif chemokine receptor 1)
- CCR5 (C-C motif chemokine receptor 5)
